microRNA set: LRP1
Species: Homo sapiens
Database: miEAA, NPInter mature

microRNAs (11):
hsa-miR-1275, hsa-miR-16-1-3p, hsa-miR-1912-3p, hsa-miR-214-3p, hsa-miR-3133, hsa-miR-3154, hsa-miR-423-3p, hsa-miR-4287, hsa-miR-486-3p, hsa-miR-545-3p, hsa-miR-92b-3p
